endodermal-mesodermal cell signaling
Sus scrofa, Gene Ontology annotations

Any process that mediates the transfer of information from endodermal cells to mesodermal cells.

Identifier: GO:0003133
Synonyms: endodermal-mesodermal cell signalling
Parent terms: is a cell-cell signaling
Aspect: biological process
Evidence codes: IEA electronic annotation

Genes annotated directly (1):
- BMP2 (bone morphogenetic protein 2): involved in, IEA
